GO term: pollen wall assembly
Species: Arabidopsis thaliana
Database: Gene Ontology annotations
Description: The formation of reticulate pollen wall pattern consisting of two layers, exine and intine.
Identifier: GO:0010208
Parent terms: is a cellular component assembly involved in morphogenesis; is a external encapsulating structure organization; part of pollen development
Child terms with annotated genes: pollen exine formation (33); pollen aperture formation (1)
Aspect: biological process
Evidence codes: IBA biological aspect of ancestor; IDA direct assay; IGI genetic interaction; IMP mutant phenotype

Genes annotated directly (24):
- AT5G53340 (Galactosyltransferase family protein): involved in, IGI with DD46, AT1G53290, AT1G74800, AT4G21060 PMID:35774810
- ABCG9 (ABC-2 type transporter family protein): involved in, IMP PMID:24474628
- CALS5 (callose synthase 5): acts upstream of or within, IMP PMID:15842618
- AT1G74800 (Galactosyltransferase family protein): involved in, IGI with DD46, AT1G53290, AT1G74800, AT4G21060 PMID:35774810
- AT3G57280 (Transmembrane proteins 14C): acts upstream of or within, IMP PMID:25646734 | involved in, IMP PMID:25646734
- MS1 (RING/FYVE/PHD zinc finger superfamily protein): acts upstream of or within, IMP PMID:18032630
- ABCG31 (pleiotropic drug resistance 3): involved in, IMP PMID:24474628
- SWEET8 (Nodulin MtN3 family protein): acts upstream of or within, IMP PMID:18434608
- ABCG1 (ABC-2 type transporter family protein): acts upstream of or within, IGI with ABCG16 PMID:25217507 | involved in, IBA
- ARF17 (auxin response factor 17): acts upstream of or within, IMP PMID:23580594 | involved in, IBA
- AT5G15480 (C2H2-type zinc finger family protein): acts upstream of or within, IMP PMID:31427085
- DD46 (Galactosyltransferase family protein): involved in, IGI with DD46, AT1G53290, AT1G74800, AT4G21060 PMID:35774810
- AT2G42940 (Putative AT-hook DNA-binding family protein): acts upstream of or within, IMP PMID:24804694 | involved in, IMP PMID:24804694; IMP PMID:25336567
- SPS2F (sucrose phosphate synthase 2F): involved in, IMP PMID:18779216
- AGP6 (arabinogalactan protein 6): involved in, IDA PMID:25336567
- GFAT (putative glucosamine-fructose-6-phosphate aminotransferase): involved in, IMP PMID:30775776
- AT1G53290 (Galactosyltransferase family protein): involved in, IGI with DD46, AT1G53290, AT1G74800, AT4G21060 PMID:35774810
- CSI1 (binding protein): involved in, IMP PMID:22294619
- AT4G21060 (Galactosyltransferase family protein): involved in, IGI with DD46, AT1G53290, AT1G74800, AT4G21060 PMID:35774810
- KOM (Rhomboid-related intramembrane serine protease family protein): involved in, IMP PMID:35682638
- DEX1 (defective in exine formation protein (DEX1)): acts upstream of or within, IMP PMID:11743117
- ABCG16 (ABC-2 type transporter family protein): acts upstream of or within, IGI with ABCG1 PMID:25217507 | involved in, IBA
- CYP703A2 (cytochrome P450, family 703, subfamily A, polypeptide 2): acts upstream of or within, IMP PMID:17496121
- TIN1 (tunicamycin induced protein): acts upstream of or within, IMP; IMP PMID:31275024 | involved in, IBA

Genes annotated directly: involved in, IBA (4):
ABCG18, ABCG6, ABCG17, ABCG19

Further genes annotated to more specific terms (31):
- 4CL3 (4-coumarate:CoA ligase 3)
- ABCG26 (ABC-2 type transporter family protein)
- ACOS5 (acyl-CoA synthetase 5)
- AT1G33430 (Galactosyltransferase family protein)
- AT2G02970 (GDA1/CD39 nucleoside phosphatase family protein)
- AT2G27460 (sec23/sec24 transport family protein)
- AT3G23860 (GTP-binding protein-like protein)
- AT3G28780 (transmembrane protein, putative (DUF1216))
- AT3G51050 (FG-GAP repeat-containing protein)
- AT3G54150 (S-adenosyl-L-methionine-dependent methyltransferases superfamily protein)
- AT4G01810 (Sec23/Sec24 protein transport family protein)
- AT4G19180 (GDA1/CD39 nucleoside phosphatase family protein)
- AT5G28470 (Major facilitator superfamily protein)
- AT5G58100 (uncharacterized protein)
- AT5G63370 (Protein kinase superfamily protein)
- AT5G65000 (Nucleotide-sugar transporter family protein)
- ATPK7 (Protein kinase superfamily protein)
- BRI1 (Leucine-rich receptor-like protein kinase family protein)
- CPD (Cytochrome P450 superfamily protein)
- CYP704B1 (cytochrome P450, family 704, subfamily B, polypeptide 1)
- DRL1
- INP1 (transcription factor)
- IRX9-L (Nucleotide-diphospho-sugar transferases superfamily protein)
- LAP3 (Calcium-dependent phosphotriesterase superfamily protein)
- LAP5 (Chalcone and stilbene synthase family protein)
- LAP6 (Chalcone and stilbene synthase family protein)
- MEE48 (O-Glycosyl hydrolases family 17 protein)
- MS2
- QRT3 (Pectin lyase-like superfamily protein)
- SHT (spermidine hydroxycinnamoyl transferase)
- TKPR2 (NAD(P)-binding Rossmann-fold superfamily protein)
